Gene set: Other forms of chronic heart disease
Species: Homo sapiens
Database: Enrichr library PheWeb 2019
Set type: genes mapped to variants associated with a trait
Resource: http://pheweb.sph.umich.edu/

Genes (13):
- ANKFN1 (ankyrin repeat and fibronectin type III domain containing 1)
- CBY2 (chibby family member 2)
- CNKSR2 (connector enhancer of kinase suppressor of Ras 2)
- COL4A1 (collagen type IV alpha 1 chain)
- COL4A2 (collagen type IV alpha 2 chain)
- ELAC2 (elaC ribonuclease Z 2)
- FGF13 (fibroblast growth factor 13)
- FKSG62
- MAGI2 (membrane associated guanylate kinase, WW and PDZ domain containing 2)
- NRG3 (neuregulin 3)
- PCDH7 (protocadherin 7)
- SORBS1 (sorbin and SH3 domain containing 1)
- TEX29 (testis expressed 29)
